Organism: Homo sapiens
Source: miEAA, miRPathDB GO Biological process mature

microRNAs (2):
- hsa-miR-193a-3p
- hsa-miR-125a-5p

microRNA set: negative regulation of cellular response to hypoxia
